Relations of Homo sapiens TFPI2 in MSigDB transcription factor motif sets, through Pathway Commons

TFPI2 has its expression controlled by JUN; MAZ; NFE2L2; SP1.